Organism: Danio rerio
Source: Gene Ontology annotations
Aspect: biological process
Evidence codes: IEA electronic annotation

Genes annotated directly (1):
- acod1 (aconitate decarboxylase 1): involved in, IEA

GO term: tolerance induction to lipopolysaccharide
Tolerance induction directed at lipopolysaccharide antigens.
Identifier: GO:0072573
Synonyms: tolerance induction to LPS
Parent terms: is a tolerance induction; is a negative regulation of lipopolysaccharide-mediated signaling pathway; part of cellular response to lipopolysaccharide
